# Scc2-Scc4 cohesin loading complex

Organism: Sus scrofa
Source: Gene Ontology annotations
Aspect: cellular component
Evidence codes: IBA biological aspect of ancestor; IEA electronic annotation

A eukaryotically conserved heterodimeric protein complex (comprising adherin and the chromatid cohesion factor MAU2/Scc4/Ssl3) required for the loading of a cohesin, complex onto DNA.

Genes annotated directly (2):
- MAU2 (MAU2 sister chromatid cohesion factor): part of, IBA; IEA
- NIPBL (NIPBL cohesin loading factor): part of, IBA; IEA

Identifier: GO:0090694
Synonyms: Mis4-Ssl3 cohesin loading complex
Parent terms: is a SMC loading complex
